Organism: Homo sapiens
Source: miEAA, NPInter mature

microRNAs (22):
- hsa-miR-3065-3p
- hsa-miR-500b-5p
- hsa-miR-324-3p
- hsa-miR-2052
- hsa-miR-4268
- hsa-miR-3177-3p
- hsa-miR-512-3p
- hsa-miR-3184-5p
- hsa-miR-562
- hsa-miR-588
- hsa-miR-4269
- hsa-miR-3130-3p
- hsa-miR-196a-3p
- hsa-miR-423-3p
- hsa-miR-508-3p
- hsa-miR-18a-3p
- hsa-miR-433-3p
- hsa-miR-96-3p
- hsa-miR-3202
- hsa-miR-640
- hsa-miR-362-3p
- hsa-miR-642a-5p

microRNA set: GJB1
